Curated gene-disease associations, DisGeNET
Organism: Homo sapiens

MELANOMA, CUTANEOUS MALIGNANT, SUSCEPTIBILITY TO, 5: MC1R
MELANOMA, CUTANEOUS MALIGNANT, SUSCEPTIBILITY TO, 6: XRCC3
MELANOMA, CUTANEOUS MALIGNANT, SUSCEPTIBILITY TO, 8: MITF
MELANOMA, CUTANEOUS MALIGNANT, SUSCEPTIBILITY TO, 9: TERT
MELANOMA-PANCREATIC CANCER SYNDROME: CDKN2A
MELORHEOSTOSIS, ISOLATED: LEMD3
MEMORY QUANTITATIVE TRAIT LOCUS: SKIV2L
MEND SYNDROME: EBP
MENINGIOMA, FAMILIAL, SUSCEPTIBILITY TO: PTEN, NF2, PDGFB
MENTAL RETARDATION AND DISTINCTIVE FACIAL FEATURES WITH OR WITHOUT CARDIAC DEFECTS: MED13L
MENTAL RETARDATION WITH LANGUAGE IMPAIRMENT AND AUTISTIC FEATURES: FOXP1
MENTAL RETARDATION WITH LANGUAGE IMPAIRMENT AND WITH OR WITHOUT AUTISTIC FEATURES: FOXP1
MENTAL RETARDATION, ANTERIOR MAXILLARY PROTRUSION, AND STRABISMUS: SOBP
MENTAL RETARDATION, AUTOSOMAL DOMINANT 10: CACNG2
MENTAL RETARDATION, AUTOSOMAL DOMINANT 11: EPB41L1
MENTAL RETARDATION, AUTOSOMAL DOMINANT 13: DYNC1H1
MENTAL RETARDATION, AUTOSOMAL DOMINANT 14: ARID1A
MENTAL RETARDATION, AUTOSOMAL DOMINANT 15: SMARCB1
MENTAL RETARDATION, AUTOSOMAL DOMINANT 17: PACS1
MENTAL RETARDATION, AUTOSOMAL DOMINANT 18: GATAD2B
MENTAL RETARDATION, AUTOSOMAL DOMINANT 19: CTNNB1
MENTAL RETARDATION, AUTOSOMAL DOMINANT 20: MEF2C
MENTAL RETARDATION, AUTOSOMAL DOMINANT 21: CTCF
MENTAL RETARDATION, AUTOSOMAL DOMINANT 22: ZBTB18
MENTAL RETARDATION, AUTOSOMAL DOMINANT 23: SETD5
MENTAL RETARDATION, AUTOSOMAL DOMINANT 24: DEAF1
MENTAL RETARDATION, AUTOSOMAL DOMINANT 26: AUTS2
MENTAL RETARDATION, AUTOSOMAL DOMINANT 27: SOX11
MENTAL RETARDATION, AUTOSOMAL DOMINANT 29: SETBP1
MENTAL RETARDATION, AUTOSOMAL DOMINANT 30: ZMYND11
MENTAL RETARDATION, AUTOSOMAL DOMINANT 31: PURA
MENTAL RETARDATION, AUTOSOMAL DOMINANT 32: KAT6A
MENTAL RETARDATION, AUTOSOMAL DOMINANT 33: DPP6
MENTAL RETARDATION, AUTOSOMAL DOMINANT 34: CERT1
MENTAL RETARDATION, AUTOSOMAL DOMINANT 35: PPP2R5D
MENTAL RETARDATION, AUTOSOMAL DOMINANT 36: PPP2R1A
MENTAL RETARDATION, AUTOSOMAL DOMINANT 38: EEF1A2
MENTAL RETARDATION, AUTOSOMAL DOMINANT 39: MYT1L
MENTAL RETARDATION, AUTOSOMAL DOMINANT 41: TBL1XR1
MENTAL RETARDATION, AUTOSOMAL DOMINANT 42: GNB1
